# multicellular organismal-level water homeostasis

Organism: Homo sapiens
Source: Harmonizome dataset GO Biological Process Annotations 2025
Set type: biological process
Association: gene-biological process associations from curated gene annotations
Measurement: association by literature curation

Genes (21):
ADCY6, AQP2, AQP3, AQP4, BPIFA1, CFTR, CYP11B2, CYP4A11, CYP4F12, CYP4F2, GNAS, MINDY4, MYO5B, PRKACB, PRKACG, PRKCA, SCNN1A, SCNN1B, SCNN1G, TRPV4, WFS1

Link: http://amigo.geneontology.org/amigo/term/GO:0050891
